# 5-aminovalerate:2-oxoglutarate transaminase activity

Organism: Escherichia coli K-12
Source: Gene Ontology annotations
Aspect: molecular function
Evidence codes: IDA direct assay; IEA electronic annotation

Catalysis of the reaction: 5-aminopentanoate + 2-oxoglutarate = 5-oxopentanoate + L-glutamate.

Genes annotated directly (1):
- gabT (4-aminobutyrate aminotransferase GabT): enables, IDA PMID:30498244; IEA

Identifier: GO:0047589
Synonyms: 5-aminovalerate aminotransferase activity; 5-aminovalerate transaminase activity
Parent terms: is a transaminase activity
